# RP5-1142A6.2

Organism: Homo sapiens
Source: miEAA, NPInter mature

microRNAs (25):
hsa-miR-106a-3p, hsa-miR-1271-3p, hsa-miR-182-3p, hsa-miR-187-3p, hsa-miR-192-3p, hsa-miR-20b-3p, hsa-miR-212-5p, hsa-miR-215-5p, hsa-miR-302a-3p, hsa-miR-302b-3p, hsa-miR-302d-3p, hsa-miR-302e, hsa-miR-339-5p, hsa-miR-342-3p, hsa-miR-372-3p, hsa-miR-373-3p, hsa-miR-377-3p, hsa-miR-520a-5p, hsa-miR-520b-3p, hsa-miR-520c-3p, hsa-miR-520d-5p, hsa-miR-520e-3p, hsa-miR-520f-3p, hsa-miR-93-3p, hsa-miR-96-5p
